Organism: Caenorhabditis elegans
Source: WormEnrichr library Coexpression Predicted GO Biological Process 2018
Set type: genes predicted for the term from their co-expression with genes already linked to it

Genes (180):
haao-1, cdr-2, mrpl-47, acox-1.6, timm-23, dpm-1, phy-2, zip-3, tomm-20, nduf-6, inx-16, ddp-1, tin-9.1, gale-1, cat-4, Y62E10A.13, asp-8, lsm-6, ndab-1, npp-20, manf-1, F54B8.4, acaa-2, ech-5, mrps-6,
haf-4, T25B9.9, gst-4, cyn-3, pfn-2, cox-6A, mrps-12, F13D11.3, mxl-3, mrps-24, bas-1, pat-4, daf-22, ndub-3, nspg-6, rpl-34, F58F12.1, slc-36.2, cex-2, sod-2, ZK550.6, iscu-1, ile-2, tppp-1, F09E5.3,
gob-1, har-1, acox-1.4, mrps-18B, unc-78, dhp-2, swt-7, got-1.2, fis-2, tin-13, apy-1, pcyt-1, Y38F2AR.12, F56B3.11, sel-9, gst-10, acdh-7, ral-1, tmed-4, asb-2, sid-2, timm-17B.1, dpy-3, F56F10.1, mev-1,
gta-1, mrpl-55, fbp-1, mrps-11, cri-2, cyc-2.1, nduf-9, rps-9, vps-2, tmem-135, R09F10.1, Y54G2A.18, tdo-2, cpz-2, sec-61.G, sqt-2, dhcr-24, T06A4.3, cysl-1, cuc-1, romo-1, ech-7, Y37E11AM.3, immt-1, gst-1,
ciao-1, R10E4.9, arx-5, W04C9.2, col-128, rpl-14, T02H6.11, F37F2.2, tatn-1, gtf-2A2, gas-1, cth-2, bre-1, natc-2, lon-3, gst-42, R07E4.3, ife-2, pfn-3, dif-1, F40A3.3, lon-8, R12E2.13, asg-1, vha-4,
rpl-22, col-153, ndua-7, his-71, eif-2beta, chw-1, ndus-8, dao-3, sod-1, hmgs-1, mec-5, prdx-6, mlc-2, irg-1, pcp-2, dnj-7, dhod-1, Y116A8C.30, C25G4.2, mrps-17, Y39B6A.34, nduv-2, tag-123, vha-1, C14B9.10,
hpd-1, lsm-4, cyn-5, cysl-2, nduf-7, arx-4, pcp-4, dpy-11, prdx-2, asg-2, vha-20, haf-9, sdhd-1, did-2, aldo-1, spl-1, qdpr-1, pxl-1, T04B8.5, acdh-10, R07E3.1, zipt-2.2, pat-6, sdha-1, dpy-18,
srf-3, T27E9.2, skr-3, dad-1, R102.4

Set: cellular modified amino acid biosynthetic process (GO:0042398)
